# Transmembrane protein: seven transmembrane receptor: srz

Organism: Caenorhabditis elegans
Source: WormCat

Genes (61):
- srz-1 (Serpentine Receptor, class Z)
- srz-10 (Serpentine Receptor, class Z)
- srz-100 (Serpentine Receptor, class Z)
- srz-101 (Serpentine Receptor, class Z)
- srz-102 (Serpentine Receptor, class Z)
- srz-103 (Serpentine Receptor, class Z)
- srz-104 (Serpentine Receptor, class Z)
- srz-105 (Serpentine Receptor, class Z)
- srz-11 (Serpentine Receptor, class Z)
- srz-12 (Serpentine Receptor, class Z)
- srz-13 (Serpentine Receptor, class Z)
- srz-14 (Serpentine Receptor, class Z)
- srz-15 (Serpentine Receptor, class Z)
- srz-16 (Serpentine Receptor, class Z)
- srz-18 (Serpentine Receptor, class Z)
- srz-19 (Serpentine Receptor, class Z)
- srz-20 (Serpentine Receptor, class Z)
- srz-23 (Serpentine Receptor, class Z)
- srz-24 (Serpentine Receptor, class Z)
- srz-25 (Serpentine Receptor, class Z)
- srz-29 (Serpentine Receptor, class Z)
- srz-3 (Serpentine Receptor, class Z)
- srz-31 (Serpentine Receptor, class Z)
- srz-32 (Serpentine Receptor, class Z)
- srz-37 (Serpentine receptor class gamma)
- srz-38 (Serpentine Receptor, class Z;Serpentine receptor class gamma)
- srz-42 (Serpentine Receptor, class Z)
- srz-44 (Serpentine Receptor, class Z)
- srz-47 (Serpentine Receptor, class Z)
- srz-48 (Serpentine Receptor, class Z)
- srz-5 (Serpentine Receptor, class T)
- srz-54 (Serpentine Receptor, class Z)
- srz-56 (Serpentine Receptor, class Z)
- srz-58 (Serpentine Receptor, class Z)
- srz-59 (Serpentine Receptor, class Z)
- srz-6 (Serpentine Receptor, class T)
- srz-60 (Serpentine Receptor, class Z)
- srz-61 (Serpentine Receptor, class Z)
- srz-62 (Serpentine Receptor, class Z)
- srz-63 (Serpentine Receptor, class Z)
- srz-64 (Serpentine Receptor, class Z)
- srz-66 (Serpentine Receptor, class Z)
- srz-67 (Serpentine Receptor, class Z)
- srz-69 (Serpentine Receptor, class Z)
- srz-70 (Serpentine Receptor, class Z)
- srz-71 (Serpentine Receptor, class Z)
- srz-72 (Serpentine Receptor, class Z)
- srz-74 (Serpentine Receptor, class Z)
- srz-75 (Serpentine Receptor, class Z)
- srz-78 (Serpentine Receptor, class Z)
- srz-79 (Serpentine Receptor, class Z)
- srz-82 (Serpentine Receptor, class Z)
- srz-83 (Serpentine Receptor, class Z)
- srz-85 (Serpentine Receptor, class Z)
- srz-90 (Serpentine Receptor, class Z)
- srz-91 (Serpentine Receptor, class Z)
- srz-94 (Serpentine Receptor, class Z)
- srz-95 (Serpentine Receptor, class Z)
- srz-96 (Serpentine Receptor, class Z)
- srz-97 (Serpentine Receptor, class Z)
- srz-99 (Serpentine Receptor, class Z)
